Organism: Homo sapiens
Source: DisGeNET, all sources
Class: Congenital Abnormality

Score 0.1 to 0.3 (8):
- MYRF (myelin regulatory factor)
- TMEM258 (transmembrane protein 258)
- NKX2-5 (NK2 homeobox 5)
- GJA1 (gap junction protein alpha 1)
- ZIC3 (Zic family zinc finger 3)
- ARID1A (AT-rich interaction domain 1A)
- MCTP2 (multiple C2 and transmembrane domain containing 2)
- CCNQ (cyclin Q)

Disease: Congenital atresia of mitral valve
UMLS: C0344760
